intracellular accumulation of autofluorescent lipopigment storage material
Homo sapiens, Harmonizome dataset HPO Gene-Disease Associations

The intracellular accumulation of autofluorescent storage material. (Human Phenotype Ontology, HP_0003204)

Link: http://compbio.charite.de/hpoweb/showterm?id=HP:0003204
Set type: phenotype
Association: gene-phenotype associations by mapping disease genes to disease phenotypes
Measurement: association by data aggregation

Genes (8):
NDRG1, TPP1, KCTD7, DNAJC5, CLN6, CLN5, CLN3, CLN8
